# chloride channel activity (GO:0005254)

Organism: Caenorhabditis elegans
Source: WormEnrichr library GO Molecular Function GeneRIF Predicted zscore
Set type: genes predicted for the term from their co-expression with genes already linked to it

Genes (200):
aat-5, abts-3, acy-2, aex-3, aexr-3, amt-3, arrd-17, avr-14, C03H5.6, C26D10.6, cab-1, cah-6, cal-4, camt-1, ccb-1, cdka-1, ceh-18, cest-19, cha-1, cho-1, ckr-1, ckr-2, clh-2, clip-1, cpna-5,
cpx-2, daf-37, daf-5, dgk-1, dgk-3, dgk-5, DH11.5, dkf-2, dlk-1, dmsr-1, dmsr-8, dop-1, dop-2, dop-5, drn-1, dyc-1, dyn-1, eat-4, egl-10, egl-2, egl-21, egl-8, exp-2, F10E7.9, F19C6.3,
F21D12.3, F28E10.1, F32B5.7, F54C9.7, F54G2.1, fbxa-152, flp-1, flp-18, frm-3, frm-8, frpr-9, gar-1, gar-2, gbb-1, gbb-2, gcy-28, glb-25, glc-3, glr-5, glt-4, gnrr-4, gpa-7, gpcp-1, grk-2, H01G02.3,
H10E21.5, hda-4, hif-1, ida-1, ilcr-1, inx-1, jip-1, jnk-1, jph-1, K05F1.6, K09E9.4, kcc-2, kcnl-1, kin-1, kin-2, klp-4, klu-1, kvs-3, lec-3, lev-10, lfi-1, lgc-39, lgc-50, lgc-56, lge-1,
lim-9, lin-14, madd-4, marc-5, mca-3, mec-1, mfsd-6, mgl-2, mgl-3, mpz-1, nanp-1, nca-2, ncs-2, ncx-4, nep-11, nep-2, nep-21, nep-26, nhr-1, nlp-13, nlp-14, nlp-18, nlp-8, npr-10, npr-2,
npr-3, npr-7, nrsn-1, nrx-1, nssp-70, olrn-1, pde-1, pde-3, pde-4, pdf-1, pdfr-1, pghm-1, pitp-1, pkc-1, plc-1, pll-1, prhg-1, ptl-1, qui-1, rab-3, rbf-1, rgs-6, rimb-1, rpy-1, saeg-1,
sbt-1, seb-3, shl-1, sipa-1, slo-2, snt-1, snt-4, srsy-2, sue-1, sul-2, syd-1, T12A7.2, T28D6.5, tag-180, tax-6, tbc-16, tbc-8, tom-1, tpa-1, trk-1, trp-2, twk-2, tyra-3, ubc-17, ubc-21,
unc-1, unc-10, unc-103, unc-104, unc-13, unc-17, unc-18, unc-2, unc-25, unc-36, unc-41, unc-43, unc-58, unc-64, unc-7, unc-77, unc-79, unc-80, unc-9, VM106R.1, W05H12.1, xbx-5, Y54G2A.26, ZC581.9, ZK265.7
